Organism: Homo sapiens
Source: Harmonizome dataset Pathway Commons Protein-Protein Interactions
Set type: interacting protein
Association: protein-protein associations from low-throughput or high-throughput protein-protein interaction data
Measurement: association by data aggregation

Genes (56):
- OGDH (oxoglutarate dehydrogenase)
- NEDD8 (NEDD8 ubiquitin like modifier)
- KCTD13 (potassium channel tetramerization domain containing 13)
- LAMB4 (laminin subunit beta 4)
- BTBD9 (BTB domain containing 9)
- CD2AP (CD2 associated protein)
- CUL3 (cullin 3)
- KRT4 (keratin 4)
- NPLOC4 (NPL4 homolog, ubiquitin recognition factor)
- SHCBP1 (SHC binding and spindle associated 1)
- FMNL1 (formin like 1)
- SYNJ2 (synaptojanin 2)
- KLHL9 (kelch like family member 9)
- CLINT1 (clathrin interactor 1)
- PLEC (plectin)
- TCAF1 (TRPM8 channel associated factor 1)
- FAF2 (Fas associated factor family member 2)
- KCTD3 (potassium channel tetramerization domain containing 3)
- RHOB (ras homolog family member B)
- WRNIP1 (WRN helicase interacting protein 1)
- ZG16B (zymogen granule protein 16B)
- UBL4A (ubiquitin like 4A)
- RACGAP1 (Rac GTPase activating protein 1)
- OTUB2 (OTU deubiquitinase, ubiquitin aldehyde binding 2)
- ITCH (itchy E3 ubiquitin protein ligase)
- UBC (ubiquitin C)
- SMC1A (structural maintenance of chromosomes 1A)
- CYLD (CYLD lysine 63 deubiquitinase)
- MYO6 (myosin VI)
- DIABLO (diablo IAP-binding mitochondrial protein)
- SRPX (sushi repeat containing protein X-linked)
- USP28 (ubiquitin specific peptidase 28)
- COPS5 (COP9 signalosome subunit 5)
- CAPZA2 (capping actin protein of muscle Z-line subunit alpha 2)
- PCNA (proliferating cell nuclear antigen)
- HNF4A (hepatocyte nuclear factor 4 alpha)
- DCUN1D1 (defective in cullin neddylation 1 domain containing 1)
- USP25 (ubiquitin specific peptidase 25)
- BAG6 (BAG cochaperone 6)
- RNF2 (ring finger protein 2)
- ANXA1 (annexin A1)
- TNFAIP1 (TNF alpha induced protein 1)
- SMC3 (structural maintenance of chromosomes 3)
- SH3KBP1 (SH3 domain containing kinase binding protein 1)
- COPS6 (COP9 signalosome subunit 6)
- CLTC (clathrin heavy chain)
- ATXN3 (ataxin 3)
- CACYBP (calcyclin binding protein)
- LYZ (lysozyme)
- PIP (prolactin induced protein)
- KIF23 (kinesin family member 23)
- RTKN2 (rhotekin 2)
- USP13 (ubiquitin specific peptidase 13)
- UFD1 (ubiquitin recognition factor in ER associated degradation 1)
- SH3D19 (SH3 domain containing 19)
- ITSN2 (intersectin 2)

Set: KCTD10
potassium channel tetramerization domain containing 10.  (NCBI Entrez Gene Database, 83892)
Link: http://www.ncbi.nlm.nih.gov/gene/83892
